Organism: Homo sapiens
Source: ChEA3 tissue library, colon
Content: genes co-expressed with the factor in samples of this tissue

Co-expressed genes (300):
ZNF728, H3-7, MAP3K14, CTD-2554C21.1, RP11-51L5.7, THUMPD3P1, RP5-892F13.2, GDF10, MC5R, RP11-566K19.5, SHMT1P1, RP11-130L8.3, OR6R2P, SEPHS1P6, BANF1P3, CNOT6LP1, NF1P9, EEF1A1P31, BLZF2P, RP11-231C18.3, TRIM58, KCNA2, CTC-359D24.3, NPAS4, SNX25P1,
RNASE10, AC078899.1, MTHFR, KCTD7, LURAP1, RP1-313L4.4, RP11-270C12.3, CTD-2158P22.1, KCNAB1, CD200R1, BRD7P4, FOXD3, TEX101, SUMO4, HOXB4, GPR141, FCRLB, SYCE2, FOXO6, PEAK3, RPL6P27, RSL24D1P1, SPMIP8, THAP8, RP11-174O3.3,
SLC2A3P4, RP11-492D6.3, RPS7P11, RPS10P3, TCEANC, C19orf44, SRL, GNAQP1, RPL21, FAM120A2P, STON1-GTF2A1L, RP11-308D16.2, TUBE1, CROCCP3, CUX2, NPM1P29, GPX1P2, PROCA1, AC002310.11, AL049829.1, ZMAT1, DOK6, RP11-473P24.2, ZNF155, GOLGA8J,
CRY2, PCDHB10, ZNF875, TRO, RPL32P3, CLEC4E, SUGT1P1, AC069368.3, JAM2, C10orf143, SETP5, FRMPD1, FUZ, TSSK3, GTF2IRD2P1, TMEM86A, SLC2A9, IHO1, RP11-446E9.1, CAND2, PRDM8, PTGIR, ERMN, PKD1P1, VXN,
ANO2, ADAMTS8, MYO18A, CSDC2, OR4A7P, ADAMTS17, C3orf70, RP11-44D5.1, FSD2, ZNF549, FRY, ZNF449, C8orf58, RPS7P1, SESTD1, ADHFE1, PTPRVP, ZNF736, TCAM1P, AC016712.1, DLG2, ADGRG2, VPS35L, PRKCE, RBM43,
AF131216.1, RPL23A, CTB-133G6.1, WDFY2, BLTP3A, MTND2P39, CTD-3051L14.14, HSPB7, NKX3-2, LVRN, SEMA6C, RP11-876F14.2, GEMIN2P1, SNHG33, AF254982.2, RP11-21C4.5, AC006033.22, FAM27E3, OR4N4, RP11-303G3.10, CLPTM1LP1, RP11-463J7.3, ARHGEF40, SYNE3, RPL21P122,
GALNT16, RP11-105L10.1, GXYLT1P1, RP11-782E2.2, OR4A48P, OR5D14, YRDCP3, ZFP28, ULK1, GRAMD4P4, RP4-724P12.2, MTND2P25, KRTAP22-1, RP11-61K20.1, RP11-463J7.1, RP11-483E23.9, RP11-758B24.1, ELOCP9, RP11-437B10.1, RP11-266I3.7, RP11-439I14.3, RP11-170L9.1, MTND4P3, RP11-93B21.1, AC139712.1,
RP11-110F24.1, CTD-2336O2.4, OR4R1P, RP11-435I10.6, RP11-420H19.2, MTND3P24, LDB3, RP11-107P7.2, RP11-362M19.1, RP11-561G1.3, RP11-529A4.10, AC017019.1, RP13-359K18.1, EMC3-AS1, RP11-810F22.1, ATP6V0A1, RP11-285A15.1, RP1-197J16.2, CTD-2197M16.1, TRBV17, NDUFA5P7, CTD-2207O23.3, TMEM67, RPL36P1, RP11-492O8.1,
MTHFD2P2, RP11-118G23.4, MDGA1, RP1-73A14.2, GS1-69O6.1, RP11-586K12.5, KRTAP20-3, RP11-97F8.1, RP11-481K16.2, AC011233.2, RP11-478L17.1, LMBR1L, CTC-575C13.3, AC009161.1, RP11-164O23.5, OR5J7P, RP11-406A20.5, TSPY4, RP3-433G13.1, CTD-2537L20.1, TSPY14P, AC006335.10, RP11-373F14.1, AGPAT5P1, RP11-5C23.4,
TRMT112P5, RP11-407A16.8, KCNE4, TUBB4BP4, RP1-81D8.6, RP11-317P15.6, TSPY23P, FAM90A21P, MRPS5P4, RP11-338N12.1, GS1-115M3.4, RP13-177J6.1, RP13-177J6.2, SOX15, HNRNPDLP3, CYP2C60P, AC092628.3, CTA-21C21.1, RP11-536P16.8, RP11-598F17.2, RP3-380C13.2, RP11-752P2.1, RPL37P21, CLUHP2, RCC2P2,
ABC12-47043100G14.2, AZU1P1, RP11-241N4.2, CTB-31C7.3, AC079907.1, RP11-42I10.3, USP9YP6, TSPY12P, RP11-356K22.1, USP9YP30, RP3-377O6.2, TAAR7P, ATP6V0CP2, RP11-693N9.1, CTC-258N23.3, GU182354.5, AC007274.2, LINC03052, RBMY3AP, RP11-473E1.1, COX6B1P7, RP11-5K16.3, RP11-576N17.6, KRTAP20-4, RP1-37N7.7,
RP11-275O4.4, RP11-397K18.1, RP11-510D21.2, RP11-528M18.3, RP5-824H1.1, RPS29P13, RP11-213L8.1, RP11-552E4.4, RP11-726G23.6, RP11-790L1.3, SNRPFP3, AB019438.66, AC004866.1, AC005042.1, AC005176.1, AC005176.3, AC006133.3, AC006499.9, AC007274.5, AC007322.5, AC008622.1, AC008641.1, AC009121.1, AC010154.2, AC010518.3

Transcription factor: ZNF274 (zinc finger protein 274)
